# ZNF682

Organism: Homo sapiens
Source: Harmonizome dataset JASPAR Predicted Human Transcription Factor Targets 2025
Set type: transcription factor
Association: target gene-transcription factor associations predicted using known transcription factor binding site motifs
Measurement: association by computational motif search

zinc finger protein 682.  (NCBI Entrez Gene Database, 91120)

Genes (2500):
ASMTL, TOR1A, CDC42EP5, CACNG6, H4C15, POFUT2, FARP2, KLHL26, GTPBP6, KLK6, MIA3, MTRR, DOP1B, TMEM87B, CERS1, TSPY10, INPP5A, POTEB3, BRD1, PCBP3, CT45A8, TNFSF4, SLC25A6, TBCD, ENTPD8,
LARP4B, IFT25, CFAP90, MFSD12, LYNX1, TCFL5, MED16, PANX2, ASPG, ZNF480, PLD6, CD209, ST20-MTHFS, PROCA1, SH3BP4, PRR20E, CHD6, SYCP2, UBL4A, SBK2, CORO1C, H3C7, HSPG2, LRRC3, SMIM1,
MICALL2, LYNX1-SLURP2, KCNN4, UNC13D, CCNI, POTEI, LRIG1, NCAPH2, SCO2, UBIAD1, MXRA7, ANKRD44, LRRC42, TMEM141, CLTCL1, COX6B2, ZNF784, FAM25G, SLC39A13-AS1, TSEN34, TMSB15B, EMD, PXDN, NRBP2, ICOSLG,
ZFR2, FBXL16, SLIT3, ZNF367, NFYB, CRELD2, ZBED4, TXNDC5, GLB1L2, RAD21L1, RIPK4, ARPC4-TTLL3, OPN1MW3, TOM1L2, DRC3, TMPRSS9, LRRC23, PTPRN2, NOTCH2NLB, UNKL, TMED1, CT45A7, MAPK3, SAP130, PKMYT1,
MBOAT7, DNLZ, LTBP3, RAB11FIP1, CYBA, PROC, TNNI3, GRID1, ISYNA1, CDON, LOC102724428, CYB561, ALG12, PPP2R3B, TCF3, EVI5L, RAB3B, DMTN, CIMIP3, FBXL8, ERLN, ANKRD50, FMNL3, ARPIN-AP3S2, CDYL2,
GGN, NTF4, CHMP1A, SPATA33, ADGRE3, RNF126, MYBPC2, SERINC5, HID1, WDSUB1, CNIH2, DUSP13B, KCNH2, MAP1LC3B, ZDHHC11B, DCHS1, KIAA0930, NECTIN4, WIZ, KLHL21, PPAN-P2RY11, ANKRD13B, SEMA5A, NHLRC1, TMSB15C,
LMF2, TMEM52, ASAP3, GPR153, KCNQ2, KCNH6, ANKRD33B, NMT2, FBXW4, KMT5B, MAP3K9, GPRIN2, CDIP1, FZD9, PMEPA1, SLC6A20, RASGEF1A, ZHX1, MYO10, NCAPG2, HACL2, HSD17B14, QDPR, TMC4, MAP3K6,
TNFRSF4, H2AC11, ZNF333, UCKL1, TSSK3, CT45A10, CDH17, DALRD3, GGACT, ZNF768, SELENON, USP12, PLCXD1, RPP25L, MYZAP, PHKA2, CASKIN2, CORIN, GLIS1, SNX4, HBA2, YWHAG, TMEM18, SMIM44, CTDSPL,
DYNLT1, GNG7, SHOX, PRSS8, TMEM59L, TNIP2, RNASET2, DPEP2, FGF22, ACE, CCNQ, LRFN1, FXYD6-FXYD2, AKAP8, REPS1, PACSIN2, TOLLIP, PTGES2, ABCD1, SCYL1, L1CAM, COX19, GFUS, TMIE, ZNF395,
AFAP1, CYRIA, LPAR2, POC1B-GALNT4, PALM, RALGDS, POLGARF, GPC1, ADAMTS7, RGS12, BICD2, MYO9A, GPRIN1, LILRA6, SLC12A7, TDRP, EPHA10, ZNF592, SPRED3, ZBED1, DHRSX, FAM236C, SNRPD2, MAGEA1, NOVA2,
ZNF197, FAM217B, TONSL, KCNK13, PITPNM3, TBC1D28, GSAP, OGFOD3, PPP6R2, EPB41L2, MGLL, ALPG, PEMT, AK7, ANKRD39, FREY1, SHE, SLC2A6, HEYL, TMEM200B, GEMIN7, EEPD1, NAA80, POTEC, HJURP,
HBA1, CDH15, ALPP, LLGL1, PCSK4, NBPF10, RNASEH1, MCUR1, PYGB, SLCO3A1, LRRC26, SLC8B1, CTNNAL1, MYO1E, MSRB1, CDC42BPB, PDCD5, SEMA7A, EPHB6, MOGAT3, SHROOM2, TNFRSF6B, LKAAEAR1, RPL35, REEP6,
KANK2, ARID3B, CHRNB4, HDAC10, ARL4C, GNG4, SLC6A4, TSTD1, DGCR2, SH3KBP1, BCL3, JPH1, IFFO2, C1QTNF12, SLC15A4, EZH2, ALS2CL, RBPMS2, CACNA1H, BEX2, DIP2C, AGPAT2, SRRM5, POLR2L, RASA3,
MRPL41, BEAN1, WDR27, TNS3, PVALEF, TIGD5, KCNA7, PRELID1, SKI, RHOD, C3, GMFG, POTEF, LNX1, NFYA, RBM39, SHB, SCX, NOXO1, BTBD1, GPR161, EPX, GNG13, TRMT61A, CFAP410,
CNOT6L, CTXND1, STX1A, SRMS, DIRAS1, CTAG2, PHGDH, CBX2, B4GALNT4, RNF103-CHMP3, SEL1L3, PIGQ, NHLRC4, PIP5K1C, ASAP1, WDR97, RNPC3, SHARPIN, TEAD1, PARD6G, PRICKLE1, AK3, PLAGL1, AFDN, KARS1,
ELL, KLF15, LAMA5, SLC38A2, EPHB2, AHNAK2, FAM131B, DIPK1B, SLC30A1, ZNF746, SEC16A, VPS9D1, PLCB3, PRPF31, TFPT, MAP3K14, DAGLB, KDELR2, PRKX, STN1, TLR5, GNPDA1, SDF4, SESN1, CEP57L1,
TPTE2, FDXR, EPS8L1, PPA1, SORD, TMCC1, SYT15B, SLC26A5, ABHD12, LHX4, VPS37A, DLL4, HYAL3, TPPP, GINS1, KAT6A, MEGF6, KIAA0753, TXNDC17, MCOLN3, LRRC47, TBC1D16, ANKRD23, ANKRD16, TP53BP2,
FGD1, PGM3, TTC7A, ST3GAL1, REEP1, LSM14B, VWCE, CSK, SLC66A2, STAU1, KRTAP5-4, KRTAP5-1, CRLF1, TAOK3, CASP6, UBE2N, RTN4RL1, FOXI2, LRRC32, MSANTD2, ATG4B, THAP4, DOK7, ETF1, UBTD2,
SDK2, ARPC5L, MPP3, GAL3ST3, AFAP1L2, KLRG2, ITIH5, IFITM10, NUP188, NAP1L4, FLII, PSMG2, VASH2, RAB40B, ARHGEF16, SCML2, CCDC40, DGKD, SBDS, YDJC, FBN1, VASN, CPNE7, GNPNAT1, SHANK1,
EEF1D, EMILIN3, PPY, NIPSNAP1, FASN, ZNF524, LPCAT4, FOSL1, ILRUN, KNDC1, CAMK2G, UBE2L5, SHANK3, SFXN2, MEX3D, CYTH3, GALNT18, DUSP15, NPHS1, CCDC9B, PLA2G3, AMFR, GFOD1, TCF7L2, CAMSAP1,
GPR143, PHF21B, BRD4, CKAP5, GPR155, SPATA2L, SUMO2, MAP3K2, ENO3, RAB24, RELB, ARHGDIA, SMIM10L2B, C1D, CARMIL2, DUSP9, APIP, ZNF212, EML3, MCRIP1, SVBP, TVP23A, TFAP2A, FBXO3, POU3F1,
SLC16A2, LONRF1, FOXO6, AGPAT3, UNC119, PSMD13, SIRT3, WIPI1, TIGD2, RGS9BP, JMJD8, PPP1R35, IGSF3, FAM110C, NT5C3A, PKP3, SGO2, SEMA6B, GOLGA3, CNKSR3, NUDT7, RHOB, ASB1, PRICKLE4, DRC4,
TMDD1, NPRL2, NTAN1, NDUFAB1, COL18A1, CLDN9, ZNF846, IQANK1, ALDH18A1, ADAMTSL5, SLC7A5, GALE, WNT3A, HMGA1, GPR157, FAM171A2, PAXIP1, COPS3, EGLN3, ZNF697, ABCA3, LRRC4B, FLOT2, CCNE2, BICDL2,
ANKRD36B, PCNX4, EDF1, CFAP20, XBP1, POLR2J3, PTTG1IP, EDA2R, NXN, SUSD3, COMTD1, COL8A2, ADCY8, AHCTF1, CBLN1, COPG2, SNRPD3, GUCD1, BAIAP3, FN3KRP, GUCA2A, HR, DESI2, P3H1, KYAT1,
CEP95, MYORG, ANKRD33, TPM2, BATF3, ABLIM2, C1QTNF5, OPRK1, DLGAP3, SLC25A1, MYOCD, ZMYND19, HEXD, KIF27, RRBP1, CLIP1, TSNARE1, USP22, CIMAP1B, DENND2D, CHST6, PHYKPL, KCNH8, ZNF598, NPW,
DRAP1, DNAJC21, DHRS12, PEX6, SETX, SNAP91, FAM171A1, HCFC1R1, ACTR1A, RNASE3, CISH, MAPKAPK3, TDRD10, RNF141, STK24, GPSM1, MTMR12, SS18L1, KRTAP5-11, ADGRL1, OCA2, GALK1, SLC9D1, TNNI2, CIB1,
POMGNT2, AMACR, TMEM160, TSEN54, WDR81, HRURF, LY6D, CYB5R3, FCHSD2, RFWD3, RPRML, SLBP, ADI1, PLEC, AURKAIP1, FBH1, SYCP3, ZFAND2A, CENPT, ANKRD30BL, ARHGAP39, IFNGR2, COPB2, ZNF433, CACNB1,
TTLL11, PIM2, RPS6KA3, SCGB3A1, MEMO1, ZNF629, LCN1, TEAD2, ETHE1, LINGO1, KLF13, MTCL2, RAPGEF1, PAXX, LFNG, SPIRE1, ERO1B, GPNMB, KRTAP5-7, ITGA7, GPIHBP1, HLA-C, PER3, H1-0, PLCB2,
ATP5F1E, RNF208, ARL3, HDDC3, RPUSD1, NPAS4, TRIM26, FJX1, IMMP2L, TMUB2, PRR5-ARHGAP8, CTSF, ANKRD49, SNAPC4, RIMBP2, AXIN1, DENND5B, RENBP, PRKAA1, PDZK1IP1, HYOU1, ZNF256, CREB3L4, MAP4K2, PTPMT1,
PRSS36, ANKLE2, SPNS1, ASTL, KDM2A, NXPH4, SLC52A2, GPR20, EFHD2, MPG, RASA4, UBXN6, MMP23B, FEM1C, HCRTR1, TRPC4AP, HIP1, CREG1, PSMA7, POLN, HAUS3, RCAN2, DDTL, MSX1, PHF13,
ELF2, CPAMD8, LRPAP1, AQP5, TTLL9, SYNGR1, WDR1, SLC22A23, SVIL, ELOB, SYT2, CPSF3, TMEM41A, PNMA5, CNOT12, IFFO1, TAMALIN, RHBDF1, CYP4F12, SH3BP2, MARCHF8, IER2, STX10, AP5Z1, RNF103,
SLC6A2, GPR68, WDR90, ZNF808, SPPL2A, SUV39H2, PNPLA3, H3C13, DNPEP, PLIN4, PLIN3, ESCO1, METTL27, GFPT1, UBP1, ECHS1, SP4, RELL1, FZD8, CYB561D2, UBE2Q1, CIMAP1C, SAMD4B, RBX1, LEP,
H2AZ2, TMEM203, NDOR1, BCL7C, MFHAS1, SURF4, STKLD1, NAPSA, EGR1, MRPS24, TGFB3, GRIN2C, SPDYE10, ERI3, CCND3, SLC25A23, DMPK, GLS2, SLC25A15, CALHM3, ITGA5, SBF2, SLC24A4, CBL, DUSP5,
MARCHF9, FAM47E-STBD1, PITPNA, INSR, SCGB1C2, DPEP3, USF2, WNT9A, EHBP1L1, TBC1D9B, RAB20, PLA2G2F, CTXN1, GALNT10, COL23A1, SH3D19, FHIP1A, SEC22C, GPR132, CTCFL, COBL, SLC25A22, PDHX, ACOT11, PBX4,
PAQR7, CD151, CDC25A, CCDC8, GSC2, FAM50A, INSYN1, SPTSSA, CATSPERQ, DKK3, KIAA0040, NOTCH3, OLFM1, PKM, TCF7, CMTM4, WEE2, DENND11, MIXL1, ANKRD36C, UFSP1, NDUFA2, RNF38, HLTF, LIN9,
MCF2L, ZNF236, AFF4, PDGFA, OTUD7A, PRR36, HELZ2, PIGU, CTPS2, NRAS, SH2D3A, CLUL1, CELF6, PCK1, RHOXF2, PKNOX1, TNIK, KISS1R, TYSND1, GPR108, FTCD, OPLAH, MAPK11, CDHR1, ZNF343,
CCDC137, PLXNB2, EFS, MON1A, FUT1, FGF21, GAS7, VSX1, CDC27, TMEM221, EP300, DUSP28, NUDT1, MRM2, TMEM120A, TNFRSF21, ZBTB18, CSPG4, DENND2C, GAA, SLC25A2, MPC1L, CD59, RASL11A, ITSN2,
SERPINA2, SLC27A5, SYNPO, LRFN4, PTPRS, PRKAR1B, PYCR3, H2AB2, CLPX, KREMEN1, CLIC3, MFNG, IDUA, TBC1D3G, GBGT1, RAVER1, PSTPIP2, NEMP1, NTN3, ULK2, HEMK1, NUTF2, BARX1, ADGRB1, CYP1A1,
NR5A1, SPACDR, ZNF525, IRF6, PRKCA, TUBB, FAM53B, STK33, FAM219A, TBC1D20, CPSF7, SDHAF2, EFNA2, RPLP2, RPL15, SLC4A7, CYSRT1, HDHD3, UBALD2, CERS6, INSYN2A, RIMS1, PPM1J, SHD, CEBPD,
STK4, SIGLEC6, SHMT2, ZNF77, GPR25, ECPAS, UNC5A, RIMS3, ADA, ELOVL7, MYL9, FAM89A, RFK, USP28, NTAQ1, LRATD2, LMBR1, SLC12A8, NKX6-3, DKKL1, ABCB9, ZFPM1, RBFOX1, RAB22A, TMEM273,
MLXIPL, GRHL1, SPATA25, GOLM1, FBXL15, OXCT2, TRIM36, HES6, MBNL3, USP39, GTSE1, PRR18, MRGPRE, LPCAT1, TSPY8, TSPY4, TSPY9, TEX13B, ARHGEF35, RAB3A, TXN2, MRGPRG, ZNF337, BMP1, SVIP,
TOP6BL, ZFP36, ATOSB, CACNA1B, ZBTB12, A4GALT, SYNPO2L, ZNF100, CEND1, SALL4, PLBD2, ACSL1, MAPKAPK2, PDIA4, TESK1, PCBD1, SRL, OTULIN, SECISBP2L, CLASP1, BAZ1B, CDK13, ADM2, LOXL4, RNF216,
RIOX1, FLNC, STAT3, PITX3, CSNK1D, H2AC19, EML1, TYW1, OLFM2, PEX10, SERINC3, E2F1, ZIM2, PEG3, PRODH, ANKRD60, SPATA31C2, SERGEF, MMEL1, TSPAN5, PDZD4, RPS27L, FOXJ3, DCUN1D2, FBXO43,
CACFD1, CRYGN, IRF4, PRSS12, KRT71, UNC5B, CSNK2A2, RBM14-RBM4, UNG, BRD3OS, ZNF316, SLC7A10, PDCD2, SLC6A3, FLT3LG, TMC6, FOXD2, RAB1B, GRINA, ULK1, DVL1, DOLK, TMEM204, TUFT1, PEAK1,
NKX1-2, PYGO1, PKD1, HYI, SPON2, PYDC1, FBXO30, SLC44A4, YBX2, RANBP17, SYNE3, PHIP, SGPP1, BTG3, GK, ZNF25, TELO2, PCYT2, LY75-CD302, MYO1D, CPT1B, DUSP13A, CLEC2L, RCC1L, RASA4B,
CARM1, BNIP3, PGGHG, VPS26C, PASD1, PLEKHG1, NSMAF, NUMBL, SLC39A11, SCGB1D1, OIP5, IDH2, STON2, WNT4, TSPAN9, RBBP7, KIF4A, BCAM, RET, BIN1, SMARCB1, SLC48A1, TTLL12, ATP6V1E2, LPIN2,
AUTS2, E2F8, PDLIM7, AXIN2, DCTN1, GOLT1A, DNAAF9, SMARCC1, TUG1, PRDM10, PDIA3, ADAM11, USP32, PLAAT5, TSR3, GNPTG, CELSR1, APEH, ELAVL3, TLE5, COPZ2, GBA2, IGDCC4, ZNF438, EVA1B,
ASH1L, KLRD1, CTU2, ARVCF, SPACA5, SKP1, ABCB10, SLC30A2, SCT, CDC25B, CENPB, IGSF8, UGDH, CBX6, FAM9A, FAM13A, VAX1, BEGAIN, ITGB1BP1, CHRM4, DSC3, ZNF83, UBE2G1, VPS28, JMJD4,
CTAG1A, OVOL1, SLFN11, HGFAC, ZSWIM9, PRDM4, PCGF3, SUGP2, SHROOM1, EPS15, ERICH1, LRP12, TFR2, RHOV, ARL8A, LAMA1, JAKMIP1, TMEM205, KLHL29, ADCY6, CHKA, ZSCAN18, CSAG3, KRT4, TRMT2A,
FBXL3, SRPX, DDAH2, NLRP3, ATP2A3, BCLAF3, ARHGAP35, CACNA2D3, SMAGP, ALOX5, SIAH2, MAP4, ARMC6, TNFRSF1A, ARID4A, ARMH4, SLC7A2, STON1-GTF2A1L, MEAF6, ARF1, CHST14, TPSD1, ZKSCAN2, ENTPD6, ATP5PD,
INSM1, MTA3, SNTG2, GAB3, PSCA, GRIP2, UBE2L6, TP53INP1, CDC34, EEIG1, SLC4A1, RAP2A, ALPK3, EHMT1, ANKRD7, RAB3D, UCMA, CBLN3, KCNK17, CARS1, AKT2, TMEM237, KCTD11, MASP2, FAM53A,
TFE3, GFER, FUT7, PLEKHB1, GNAQ, OBSL1, ARHGEF11, UTF1, USF3, DCST2, DCST1, DOCK5, UBFD1, KIF17, EARS2, TADA3, NECAB3, RALY, AKAP8L, HMGB2, RAB32, IRX2, NOXA1, POLR3H, ACSL6,
ITGAE, ZFYVE21, MUC5B, POU6F1, SMARCC2, OTOS, MTSS2, VPS18, TEX22, LPAR3, ANO9, R3HDML, CTSZ, ECI1, SEC63, ZFAT, RCAN1, DOCK6, PNPLA5, QSOX2, DNMT3A, MAB21L4, ADAM33, AJUBA, RBM24,
TSPAN32, SLC6A18, GRB10, NAB2, CRACR2B, MAN1A2, SSH1, ATG2A, ZNF511-PRAP1, SACK1C, HCN2, GATD1, CBX3, BRD7, BAG1, QPCTL, ARHGEF7, SOX21, TNFRSF13C, CHRFAM7A, FAM193B, ANHX, CNGA4, ERVMER34-1, P4HA3,
CTAG1B, SAMD10, TRPM1, SLC45A4, GPR135, BMP2K, RGL3, CSTB, ADM, GPCPD1, PUSL1, FBXW5, ARL16, TCERG1L, H6PD, AIFM3, ANKZF1, ATG9A, ARL17B, CTDSP2, RTF2, ANKRD40, TMBIM1, PRPH2, TRIM3,
RPH3AL, B3GAT1, YPEL2, GAK, NOL4L, CRIP2, SCARF1, NHLH1, ADCY5, CCNF, MTA2, IQSEC1, APAF1, IKBIP, GZF1, PLEKHF1, OAZ2, TBXT, ATP2B4, KATNBL1, CD63, PRRT4, BCKDK, ITPR2, ABHD18,
CDK2AP1, C1QL1, RBBP8NL, RAX, SLC25A25, LZTS3, RASEF, FAM20A, FANCA, RBFOX3, PPP1R12C, PDPK1, OXLD1, SRP14, TIMELESS, ABHD6, NRXN2, RPAP3, FBXO31, SMKR1, S1PR2, ATP8B2, CDC45, UFD1, PIAS3,
POLD2, CABP2, ANKRD13D, ZNF260, DYNC1H1, CCDC78, FBXL14, CCDC154, RRM2B, DACT3, PRR19, DIPK1A, NUDT22, SLC44A3, HUS1, ZFP28, PDZK1, CASTOR1, ACER3, BNC2, ASCC2, SAMD4A, ALX3, MADCAM1, S100A9,
CCDC85C, PDF, SLC75A1, P3H4, UNC13A, CCNG2, NBPF14, CPNE1, RFFL, RFLNA, STX2, ZBTB22, LRRC45, NUDT16L1, DUT-AS1, MSH3, DHFR, REEP3, JMJD1C, AP3D1, PYCR2, SCAMP5, GOLGA8M, SEC14L2, ALAS1,
OTOP2, THBS3, GCN1, UBTF, CARD10, CALHM2, UQCC2, DEFB119, TRAM2, CDKN2D, LATS2, UBQLN4, CADM3, SPIDR, CPXCR1, DPCD, NANOS1, RTKN, POLR3D, PIEZO2, PPP3CB, HSPA12A, PSMG1, SLAIN2, SPTB,
VEGFB, PLPP7, KIAA0319L, TEAD4, STMN1, EIF4B, CT45A5, FOXRED2, KLC4, CCNE1, TMEM44, PPP1R14B, FRMD3, POLR1D, NELFCD, PCMTD1, GDF9, MNT, CCT8, NPPC, ASB6, CHPF, EPS8L3, TANC2, ZBTB45,
HACD1, TMEM41B, PRDM5, TMEM150A, EXOC3L2, ZNHIT2, PSTK, DLGAP1, DNASE1L1, ERRFI1, PLA2G6, FLCN, RASSF7, ASTN2, LYAR, PRKAA2, ZBTB49, PLPP3, EPHA8, TMEM86B, PLXNA1, NDRG2, MYCL, PDCD1, TNRC18,
SOS2, NETO2, EIF4EBP2, CHDH, LHX6, HNRNPC, HAGH, EPPK1, PCK2, CFAP97, MNX1, ZNF792, NHERF1, APBA3, TIMP2, ARMC7, DUSP12, RGS11, BBLN, AACS, CD164L2, CELSR3, PDXK, ATP6V0C, KLF2,
TP53, OXT, SLC6A12, WDR47, LIPT2, POLD3, FAM174C, CMC1, BMERB1, BLACAT1, DENND4B, PSME4, ACYP2, RC3H2, TENT5C, PTBP3, SLC6A6, CNTFR, PABPC4, LDB3, PRDX5, POC1A, LRRC41, AP3M2, PABPN1L,
KLF16, ZMYM2, NOTCH1, NOTO, TEX2, GNG12, TSPAN11, BRD3, CYP4F2, EIF5A2, MMP24OS, RELN, CDC42BPG, EIF3A, SLC35B2, NRTN, CEP72, SLC38A10, DPY19L2, SLC10A3, ZNF16, CREB1, SOS1, UNC79, BTBD7,
DHX9, TACC3, VPS4A, RGS17, SVEP1, SLC25A33, NCDN, SLC16A11, UROD, SCAI, NCS1, UROS, DEPDC5, BCCIP, ITGA11, KRT19, TMEM54, KIF3A, CLCF1, SPC24, ZNF680, S100A14, RASGRF1, S1PR5, ZHX3,
PPP1R13B, WTIP, ZCCHC2, TUSC2, BEND2, AGPAT1, SAPCD2, SYTL3, CCNK, SETD3, MXD3, SLC18A3, SFRP1, MSTO1, RNF166, CPNE2, RFNG, MATCAP1, GATAD2A, MCF2L2, LMNB2, EZR, SCN3B, SQLE, ZNF331,
CDT1, BRAF, PRAG1, ZSWIM6, PRX, TM6SF2, KCTD15, FNDC5, GATA2, GNL1, PREX1, CNN3, SMG6, NUP153, ZNF232, TCF19, FAXC, CCHCR1, TACR1, ATP5PO, LRRC38, SPDEF, TBC1D9, SH2D3C, HCST,
ZCCHC24, TANGO2, CYB561A3, TPBGL, MCM6, GLDC, LY6H, FSTL1, IGF2R, CR1L, TLE4, GRB2, SLC46A2, ETV2, PACS2, SAFB, TTC3, PIGP, LYPD2, SELENOK, FAM193A, GLUL, LAGE3, CSNK1G1, ACKR2,
HIGD1A, PIP4P1, CRAMP1, FBLN2, HLX, NDUFAF6, TJP1, SMARCA1, MORC2, MGRN1, ABCA7, TIMP3, LRRC20, NDUFAF8, MERTK, ANGEL2, MRE11, ARHGAP17, SCRT1, GALNT15, IFI6, PAQR5, UQCRQ, HDAC4, MALT1,
CMIP, ELAPOR2, SERTAD3, RPS2, LINGO3, ZNF644, RPL7, CDKN1C, CORO1B, ZNF692, GNG3, MATN1, VPS37B, PEA15, SLC49A3, LAPTM4A, ZMIZ2, OSBP, YPEL3, DEPDC1B, CNRIP1, HERC4, TAGLN2, CHN1, HSDL1,
AUH, CHST9, SLCO5A1, UQCRFS1, HTR1D, FAM220A, SMIM10L3, AFAP1L1, UXS1, RAB3IP, CAMSAP3, SLC22A5, B3GAT3, ERO1A, ZNF449, TEC, RBMY1D, PANK4, RDH14, PAQR6, KLF12, AJAP1, CD58, GGTA1, NID1,
HSPA1L, FOXF1, IRGQ, NPIPA8, ALDH7A1, USP42, PPIL4, CADM4, BTBD6, ADGRG6, ERLIN1, TCIRG1, FOSL2, GPR176, KCNB2, RPL12, LRSAM1, CASP3, LONP1, CX3CL1, ZNF426, TOR2A, MRPL34, TNFAIP8, SIGLEC14,
SIGLEC5, INO80, MVP, GBX1, GRM4, HRH3, ZNF362, HSPBP1, BOLA1, MPO, H2AC21, HIPK4, CCSAP, KIAA1958, SNTA1, MAN1B1, HSF1, BOP1, SHMT1, MCM7, SOX8, LMF1, PRKCZ, PPP1R7, ANXA11,
TRAF4, ZNF43, UPF3B, PHACTR3, TTC28, MDK, ADIPOR1, NRN1L, SEC61A2, TFB1M, LCNL1, AHCY, AKR1B1, PANO1, SERPINI1, PDCD10, REXO2, CD79B, SYNDIG1L, GPR137, NTSR1, SFTPA2, RELT, TIPE1, TMCO4,
UCK1, ACD, BEND3, BCL2L12, GPR39, TMEM243, NPY, METTL24, ERMAP, XYLB, ADAD2, SRSF2, MTHFD1, EFEMP1, MEPCE, MYO9B, HAUS8, HECTD3, SDC1, CLDND2, UBL5, PHETA1, EEF1A2, NCOA3, PCCB,
RABEP1, GARIN5A, ARID4B, KPTN, SLC17A5, FAM240C, DNM1, CGB8, SAMD14, CGB3, PARD6A, AMH, ZFAND4, ZNF385C, RGS19, DIDO1, NATD1, OPRL1, SPSB3, LRP5, EIF4A3, GRB7, TEX9, PIP4K2B, GAS1,
SLC22A15, GRID2, COLEC12, FGF4, ATG16L2, FTH1, TRPV2, ZNF764, B3GNT2, MKNK1, MOB3C, CCL21, TAF5L, EPOR, RFTN1, ANKRD11, KCNMB4, STRN4, CDH5, WNT10A, GPX4, DOK4, IER3IP1, RNF217, PPP2R5B,
DOK2, EZH1, ARC, XRCC3, ZNF470, REXO1, MOGAT1, KRTAP10-11, PPP1R9B, CCER2, TRIM14, ZNF511, FSTL3, TUB, ARFGAP1, GAL3ST4, GJA3, ARF5, MESP1, PCP2, SCRT2, CDHR2, KCND3, CLDND1, XKR4,
SHISA5, PACS1, SLC16A3, MANEAL, PIP4K2A, PNMA6A, SRPK1, TMEM129, ERLIN2, RUMY3, HARBI1, HRK, DAXX, MRPS2, RNF122, PYGL, XAB2, MAST4, KCTD19, LRRC36, SLC7A4, NALCN, SYT15, CCDC178, KLF6,
NECTIN1, XRCC2, EIF4E1B, SIK2, ATXN10, LOC390937, WNT7A, EPB41L3, TEKTIP1, TTC34, FBXW7, RUMY4, CYP27C1, HSPB1, EDN2, TLX3, MACO1, TXNDC11, NPTX1, ADCY9, LGALS9C, UPF2, TMEM255A, BAG5, GET4,
NTN5, MEGF8, CEP170B, NGB, CHTF18, JMJD6, PTGDR2, FHIP1B, POLR2E, HGS, TMCC3, NUCKS1, SLC7A1, BRAT1, MRPS26, FMNL1, CHST1, PLPPR3, RETREG3, FBXO2, SSTR3, FAM246A, SFXN4, KRTAP10-4, ARGLU1,
ZNF557, TLCD2, EIF3CL, SOWAHC, RAPSN, MYOG, CDK20, QPRT, LDB2, INPP5E, PGLYRP4, EDN3, ZNF624, TMEM175, HES2, ESPN, BBS9, PRR33, ELFN2, PNPLA4, METRN, GJD3, DPPA5, DUSP3, PPTC7,
FOXI1, B3GALNT2, SYDE2, MDM2, VWA1, KRABD3, QKI, TBC1D2, PPIE, ALDH1A3, RSPH6A, WNK2, LGALS7B, TP53RK, NAIF1, TANC1, OCEL1, SHKBP1, LMNA, MEX3A, ZNF280B, PITPNM2, RNF123, TWIST2, LTK,
UEVLD, MISFA, CITED4, GGT1, CELA1, ASPH, AIFM2, CNNM2, BTBD17, B3GNT9, HNF1B, MAP4K5, IFNL4, PLPP4, MUC3B, CAMKV, VCP, CLSTN1, DNMT1, WIPF1, KDM5B, RIC8A, BET1L, USP9X, SLC6A9,
KIF21B, HERC3, CYP2W1, AGRN, SPANXA1, SPANXA2, SPANXD, KRTAP5-2, COL16A1, DOC2B, GHRHR, PJA2, NTSR2, SLC22A17, LRIG3, RPS6KL1, TIAL1, CLCN7, RORB, LGALS1, WDR73, DCAF4, KLF3, FAM78B, STK10,
NFKBIE, NPLOC4, DAZ3, DAZ1, PIKFYVE, ADGRB2, MED26, ZKSCAN5, TRIB2, KIF26B, FSCN3, SPIB, LYSMD3, SLC35F5, FKBP10, DNAJC8, NPC1, DMKN, SCPEP1, ITIH3, BGN, FAM219B, VPS16, BRME1, CD81,
PYCR1, DPEP2NB, RTP4, ZNF143, REM1, SIRT7, VAPA, ALDH3B1, SPANXN3, SPMAP2, AK8, ALKBH2, CFAP45, MKNK2, ZBTB25, AIRE, PACSIN1, VAMP1, DGKE, ZNF653, FANCE, ZNF385B, CDC42BPA, ZNF654, ZNF724,
CASC3, IFITM5, LGR4, MMP17, BTBD2, ADAMTS18, KRT15, WDR86, FAM237A, MEF2D, PPP3CA, EVPLL, MIB2, OCIAD2, ABHD11, CTNNBIP1, SMIM43, GANAB, CCDC186, ZNF471, ENO4, CLASP2, FXR2, HNRNPF, PRG2,
RPP40, PPP2R5A, PPP2R2A, CNPY1, SOX12, FKBP1A, TBXA2R, MICU1, PRELID2, TWNK, KIDINS220, AQP12B, KRT79, S100A6, UNC5CL, OSBPL8, TNFRSF10A, SGSM2, SLC35G5, CTRB2, DAPK3, SPATA17, PCSK1N, SSC5D, RHOC,
PPFIA3, NACAD, ZC3HAV1L, RNF32, DCUN1D3, VMO1, NPIPA2, MTURN, GLMN, KMT2B, WEE1, B4GALNT1, ANKRD35, SESTD1, PTGER1, SIGLEC9, DOLPP1, SMAD2, SLC26A1, SECTM1, ERAP1, XRN2, PARS2, EMX1, MOXD1,
SAP30L, APOA1, CDCA3, CDKN2B, AGMAT, SIN3A, ONECUT2, FN3K, BMAL2, TMED4, MIER2, GSK3B, SAR1A, ECEL1, SMIM29, SP5, IFNAR2-IL10RB, WDR37, SHROOM4, CCDC116, AGBL4, ELAVL4, LARS2, SNX14, TPTEP2-CSNK1E,
KMT2D, DTNBP1, ARFGAP2, RAB8A, NUB1, YRDC, TMEM115, GTPBP4, WDR91, SSH3, EVL, CALY, TMED7-TICAM2, PATZ1, HOXA13, HOXC8, SEC14L3, PRXL2B, ENGASE, AGAP9, BAHD1, SLC7A3, ADAMTSL1, ATP8B3, SMG1,
PPDPF, RAB28, SLC39A3, SRRM3, MAGEA6, FGF19, HSD17B10, MOCOS, NOMO2, AP4M1, PNPLA2, RRAD, ZFTRAF1, PBX3, PTGR1, LRRK1, SPDYE1, PFN3, FRAT1, SNX17, EIF2B4, TMEM187, PIP5KL1, MYH7B, FBXO36,
NAT14, RASIP1, GMPPA, PFKFB3, EFCAB14, KRT73, ACVR2A, PPM1G, CEBPB, PRNP, KRT83, KRT76, ALDH1B1, GFOD2, WHRN, SPTBN2, DDOST, ESYT2, SEPTIN11, TNK2, CABLES2, SH3TC1, KHSRP, SNX3, NKD1,
TSC22D4, PSME1, PTK6, POLD4, ZNF12, TREH, ALK, SNX33, ARHGAP9, NMNAT2, MRPL49, FAU, TRAPPC3, PHKG1, SH3GLB2, DYNC1LI2, SUSD1, RGPD8, FAM43B, FBXL6, MAPRE1, RIPOR1, GLYR1, MFSD6L, SULT1A1,
FBXO46, ZNF547, USP48, CCDC12, MOAP1, LYSET, PRKAG1, CCDC85B, PTCRA, ZNF860, TBX6, MMD, ADSS2, VANGL2, SYNJ2, SH3BP1, VSTM5, ZNF605, CHFR, GALC, SETD2, TOP2B, COLGALT2, ECE1, ZNF319,
INKA1, MAOA, PWWP2B, CD8B2, MECP2, LRRC55, SLC39A4, NELL1, SFXN5, PHLDA1, ADGRG3, SEMA4A, FHOD1, AGAP5, PRSS21, ATP8A2, RNF139, LRRC10B, TSSC4, IPO4, ACBD4, KANK4, AGRP, IGSF23, UBA3,
ARHGAP19, CCT6B, PPP1R3B, ENDOU, SEL1L, MYEOV, UQCR11, LYSMD4, TARDBP, DIP2A, ETNK2, SIVA1, BCL2L2-PABPN1, EVC, ZNF622, FAM246B, GUSB, CNPY2, MPZ, BRCC3, CYTH1, KCMF1, ACTR10, SLC6A16, KAT2A,
GLP1R, CCDC68, GALR2, GASK1A, HS3ST3A1, TMPRSS4, ARAF, GALNS, P2RY8, ATE1, KANK3, ABCC8, CCN3, ESRP2, TRIM6-TRIM34, BAIAP2L2, EDA, DPH1, NXPH2, YIPF3, SGMS1, TRAPPC14, AGXT, CTNS, BIRC5

Link: https://ncbi.nlm.nih.gov/gene/91120
